Compound: COMPOUND 17 [PMID: 23642479]
Species: Homo sapiens
Database: DGIdb

Targets (5):
- CLK1 (CDC like kinase 1): inhibitor; GuideToPharmacology
- CLK2 (CDC like kinase 2): inhibitor; GuideToPharmacology
- CLK4 (CDC like kinase 4): inhibitor; GuideToPharmacology
- DYRK1A (dual specificity tyrosine phosphorylation regulated kinase 1A): inhibitor; GuideToPharmacology
- DYRK1B (dual specificity tyrosine phosphorylation regulated kinase 1B): inhibitor; GuideToPharmacology
